Organism: Rattus norvegicus
Source: Gene Ontology annotations
Aspect: molecular function
Evidence codes: IBA biological aspect of ancestor; IDA direct assay; IEA electronic annotation; ISO sequence orthology; ISS sequence or structural similarity

Genes annotated directly (13):
- Hsd17b6 (hydroxysteroid (17-beta) dehydrogenase 6): enables, IDA PMID:9188497; IEA; ISO
- Hsd17b4 (hydroxysteroid (17-beta) dehydrogenase 4): enables, IDA PMID:12225901; ISO
- Hsd17b11 (hydroxysteroid (17-beta) dehydrogenase 11): enables, IEA; ISS; ISO
- Hsd17b2 (hydroxysteroid (17-beta) dehydrogenase 2): enables, IDA PMID:8612487; IEA; IBA; ISO
- Hsd17b10 (hydroxysteroid (17-beta) dehydrogenase 10): enables, IDA PMID:11023795; IEA; ISS; IBA; 1 more
- Hsd17b3 (hydroxysteroid (17-beta) dehydrogenase 3): enables, IDA PMID:10433209; IEA
- Hsd17b8 (hydroxysteroid (17-beta) dehydrogenase 8): enables, IEA; ISS; IBA; ISO
- Rdh8 (retinol dehydrogenase 8): enables, IEA
- Hsd17b13 (hydroxysteroid (17-beta) dehydrogenase 13): enables, IEA; ISS; ISO
- Hsd17b7 (hydroxysteroid (17-beta) dehydrogenase 7): enables, IDA PMID:9658408; IEA; IBA; ISO
- Dhrs11 (dehydrogenase/reductase 11): enables, IEA; ISO
- Hsd17b1 (hydroxysteroid (17-beta) dehydrogenase 1): enables, IDA PMID:8612487; IEA; IBA; ISO
- Hsd17b12 (hydroxysteroid (17-beta) dehydrogenase 12): enables, IEA; ISS; ISO

Genes annotated directly: enables, ISO (5):
Akr1c1, Akr1c3, Akr1b15, Akr1b10, Akr1c2

GO term: estradiol 17-beta-dehydrogenase [NAD(P)+] activity
Catalysis of the reaction: estradiol-17-beta + NAD(P)+ = estrone + NAD(P)H + H+. The activity can use NAD+ or NADP+ as the acceptor.
Identifier: GO:0004303
Parent terms: is a steroid dehydrogenase activity, acting on the CH-OH group of donors, NAD or NADP as acceptor
